HT-29v1.0
Homo sapiens, Enrichr library DepMap WG CRISPR Screens Sanger CellLines 2019

Set type: genes whose CRISPR knockout reduces the fitness of a cancer cell line
Resource: https://depmap.org/

Genes (637):
ABCD3, ACACA, ACIN1, ACLY, ACTB, ACTR1A, ACTR3, ACTR3C, ACTR8, ADAM21, ADAT3, AHCYL1, AIFM1, AIRIM, AK4, ALG10, ALG10B, AMD1, ANKRD65, AP1S2, APC, ARFRP1, ARHGEF5, ARL1, ARMC5,
ARMCX6, ARPC2, ARPC3, ASCC3, ASH2L, ASPM, ATF4, ATP2B1, ATP5F1B, ATP5F1C, ATP5ME, ATP5MF, ATP5PB, ATP5PD, ATP5PF, ATP5PO, BAP1, BARD1, BAZ1B, BCS1L, BDP1, BORA, BRAF, BRAP, BRAT1,
BRD8, BTAF1, BUD13, C1D, CAB39, CAD, CALM2, CAMLG, CCAR1, CCDC112, CCDC144NL, CCDC152, CCDC174, CCDC86, CCP110, CD86, CDK12, CDK6, CELSR2, CENATAC, CEND1, CENPT, CEP192, CEP55, CFAP20,
CHCHD1, CHD4, CHKA, CHORDC1, CIMAP3, CIT, CKS2, CLINT1, CMC1, COA5, COG2, COG4, COP1, COPS3, COX10, COX20, COX5A, COX6A1, COX6B1, COX6C, COX7C, COXFA4, CPA6, CPSF4, CTAG1B,
CTNNB1, CTPS1, CTU1, CXCL2, CYB5R4, CYCS, CYP4F2, DCTN4, DDX42, DEFA4, DEFB118, DEFB125, DHODH, DHPS, DHX30, DIPK2B, DIS3, DLD, DLST, DMRTC1, DNAJA1, DNAJC11, DNMT1, DOHH, DPCD,
DPY30, DRD5, DROSHA, DSTN, DYNLT2B, E4F1, EAPP, ECSIT, EEF1G, EEF2KMT, EFNA3, EFR3A, EGFR, EHMT2, EIF2B1, EIF3H, EIF3K, EIF4B, EIF4E3, EIF4G1, EIF4G2, EIF4H, ELP2, ELP5, ELP6,
EMC1, EMC7, EPOP, ETNK1, EXOC2, EXOC5, EXOC8, EXOSC1, FAM168A, FAM177B, FAM25A, FAM50A, FAM91A1, FARS2, FASN, FBXO11, FCGR1A, FDPS, FDX1, FECH, FGFR1OP2, FIBCD1, FKBPL, FMC1-LUC7L2, FNBP4,
FNTB, FOXA1, FTSJ3, FUBP1, GABPB1, GAGE12H, GAR1, GART, GATA6, GATB, GCOM1, GDPD2, GEMIN2, GET1, GET3, GFER, GFM1, GJA1, GOT2, GPATCH1, GPHRA, GPHRB, GRAMD1C, GTF2H2, GTF2H4,
GTF2IRD2, GTF2IRD2B, GTF3C3, GTF3C4, GTF3C5, GYPE, H2AB3, H2AC18, H2AC19, H2AC20, H2BC21, H3C11, H4C11, HCCS, HEATR3, HEPN1, HES1, HIGD2A, HIKESHI, HNF1B, HNRNPA1, HNRNPM, HSBP1, HSP90B1, ID2,
IDI1, IFITM2, IFNL2, IGF1R, IL9R, ING3, INTS10, INTS12, INTS14, INTS15, INTS5, IPO7, ISCA1, ISY1-RAB43, ITGAV, KANSL1, KAT5, KIF14, KIFBP, KLF5, KRABD4, KRT8, KRT86, KRTAP10-3, KRTAP12-4,
KRTAP4-7, KRTAP4-8, KRTAP5-3, KRTAP5-5, KRTAP5-8, KRTAP9-6, LARS2, LCE2B, LCE5A, LEMD2, LGALS9C, LIMS1, LUC7L2, MAGED4, MANF, MAPK1, MARS2, MATR3, MAU2, MBD3, MBTPS1, MBTPS2, MCMBP, MCMDC2, MED12,
MED19, MED23, MED24, MED8, METAP1, METAP2, MICOS10, MIOS, MIR646HG, MIS18A, MLST8, MMS19, MPHOSPH6, MPZL2, MRGBP, MRPL10, MRPL11, MRPL16, MRPL17, MRPL18, MRPL21, MRPL23, MRPL35, MRPL37, MRPL38,
MRPL4, MRPL41, MRPL43, MRPL47, MRPL50, MRPL51, MRPL55, MRPL57, MRPL9, MRPS12, MRPS16, MRPS18A, MRPS18C, MRPS22, MRPS24, MRPS25, MRPS28, MRPS33, MRPS34, MRPS35, MRPS5, MRPS6, MRPS9, MT1B, MTAP,
MTFMT, MTHFD1, MTIF2, MVD, NAA30, NAA38, NAF1, NARS2, NBAS, NBPF4, NBPF6, NCKAP1, NDC1, NDE1, NDOR1, NDUFA11, NDUFA13, NDUFA3, NDUFA5, NDUFA6, NDUFA8, NDUFA9, NDUFAB1, NDUFAF3, NDUFAF7,
NDUFB1, NDUFB4, NDUFB7, NDUFC2, NDUFS1, NDUFS2, NDUFS5, NDUFS7, NDUFS8, NEFM, NELFA, NFE2L3, NFYB, NHLRC2, NMT1, NOP53, NOP9, NOTCH2NLA, NSMCE4A, NT5C3B, NT5DC3, NUDCD3, NUMA1, NXF1, NXF2,
OGDH, OIP5, OSBP, OSBPL9, OSTC, OXA1L, PA2G4, PABPC1L2B, PAXBP1, PCDHA8, PCNT, PDE12, PDSS1, PFAS, PFDN1, PFDN5, PFN1, PGAM1, PIAS1, PIK3C3, PIK3CA, PKN2, PLA2G10, PLAGL2, PNISR,
POLR1E, POLR3D, POLRMT, POU2F1, POU5F1, PPAN-P2RY11, PPARG, PPP1CA, PPP1R15B, PPP2CA, PPP4R3A, PPP6C, PRAC1, PRCC, PRDX3, PRPS1, PSMC5, PSMD8, PTBP1, PTDSS1, PTK2, PTMS, PTP4A1, PTPA, PYURF,
QRSL1, RAB10, RAB6A, RAP1B, RARS2, RB1CC1, RBM10, RBM12, RBM47, RBM6, RBSN, RFPL4A, RGP1, RHOA, RIC1, RIMKLB, RMI1, RNASEK, RNF40, RPAIN, RPN2, RRAGC, RRP36, RTCB, RTEL1,
RTRAF, RTTN, RUMY4, SACK1D, SARS2, SASS6, SCAF1, SCAP, SCGB1C1, SDHB, SDHD, SEC63, SETD2, SFSWAP, SFTA2, SGF29, SINHCAF, SKA3, SKAP2, SLC20A1, SLC25A31, SLC25A40, SLC2A1, SLC33A1, SLC35A3,
SLC38A2, SLC39A10, SLC4A7, SMG7, SMS, SNAP23, SNAPIN, SOD2, SOX9, SPRR2G, SREK1, SREK1IP1, SRP14, SSBP1, SSX1, SSX5, ST13, ST3GAL1, ST3GAL6, STAG2, STIL, STK3, STK40, STX4, STX5,
STXBP3, STYX, SUCLA2, SUMO2, SUPT4H1, SURF6, SUZ12, SVBP, SYT15, TADA3, TAF1D, TAF5, TAFAZZIN, TBCC, TBCE, TCAF1, TCEAL7, TCERG1, TCF7L2, TELO2, TEX46, TFB2M, TFDP1, THG1L, THOC6,
TIMM22, TIMM23, TIMM29, TIMMDC1, TIPRL, TLK2, TLN1, TM2D2, TMED2, TMEM106B, TMEM11, TMEM242, TMEM258, TMEM50A, TMPRSS15, TMSB4Y, TMX2, TOMM7, TOMM70, TRA2B, TRIB1, TRIM37, TRIM61, TRMT11, TRNAU1AP,
TRPM7, TSC22D2, TSEN2, TTC19, TTC4, TTC7A, TTF1, TTF2, TUBB4B, TUFM, TYMS, UBE2D2, UBE2H, UBE2N, UBE2W, UFC1, UFL1, UGT2A3, UQCR10, UQCRC1, UQCRQ, URM1, UROD, USP36, USP7,
USP8, UTP23, UTP3, VARS2, VCX, VCX2, VEZT, VHL, VMA22, VPS13D, VPS16, VPS26A, VPS29, VPS33A, VPS35, VPS53, VPS54, VPS72, VRK1, VTI1B, WAPL, WASF2, WASL, WDR24, WDR48,
WDR7, WDR73, WDR74, WFIKKN2, WNK1, XCL1, XRCC3, YAP1, YARS2, YEATS4, YPEL5, YWHAE, YWHAZ, YY1, ZBTB7A, ZC3H18, ZC3H4, ZCCHC7, ZCRB1, ZFX, ZMAT5, ZMYND8, ZNF141, ZNF236, ZNF285,
ZNF429, ZNF479, ZNF486, ZNF519, ZNF559, ZNF706, ZNF763, ZNF791, ZNF85, ZNF91, ZNHIT6, ZRSR2
